# very long-chain fatty acid metabolic process

Organism: Bos taurus
Source: Gene Ontology annotations
Aspect: biological process
Evidence codes: IBA biological aspect of ancestor; IEA electronic annotation

The chemical reactions and pathways involving a very long-chain fatty acid. A very long-chain fatty acid has an aliphatic tail containing more than 22 carbons.

Genes annotated directly (4):
- ABCD2 (ATP binding cassette subfamily D member 2): involved in, IEA
- ABCD3 (ATP binding cassette subfamily D member 3): involved in, IEA
- ACOX1 (acyl-CoA oxidase 1): involved in, IBA
- LOC512541 (acyl-CoA thioesterase 4-like): involved in, IBA

Further genes annotated to more specific terms (15):
ABCD1 ABCD4 E1BBK7 ELOVL2 ELOVL3 ELOVL4 ELOVL5 ELOVL6 ELOVL7 HACD1 HACD2 HACD3 HACD4 TECR TECRL

Identifier: GO:0000038
Synonyms: very long chain fatty acid metabolic process; very-long-chain fatty acid metabolic process; very-long-chain fatty acid metabolism
Parent terms: is a fatty acid metabolic process
Child terms with annotated genes: very long-chain fatty acid catabolic process (5); very long-chain fatty acid biosynthetic process (13)
